# acetate transmembrane transport

Organism: Saccharomyces cerevisiae S288C
Source: Gene Ontology annotations
Aspect: biological process
Evidence codes: IEA electronic annotation

The process in which acetate is transported across a membrane. Acetate is the 2-carbon carboxylic acid ethanoic acid.

Genes annotated directly (1):
- ADY2 (Ady2p): involved in, IEA

Identifier: GO:0035433
Synonyms: acetate membrane transport
Parent terms: is a acetate transport; is a carboxylic acid transmembrane transport
